NLRP2 (Homo sapiens): relations recorded in curated interaction databases

NLRP2 interacts with APP (BioGRID) [PMID 21832049]; ATG7 (BioGRID) [PMID 33961781]; BCL7B (IntAct/BioGRID) [PMID 26496610]; BECN1 (IntAct/BioGRID) [PMID 26496610]; CARD8 (HPRD) [PMID 15030775]; CDH1 (BioGRID) [PMID 25468996]; CHUK (BioGRID) [PMID 15456791]; CIAO2A (BioGRID) [PMID 33961781]; CIB2 (BioGRID) [PMID 33961781]; CRIPT (IntAct/BioGRID) [PMID 26496610]; CRYBB3 (BioGRID) [PMID 33961781]; DHFR (BioGRID) [PMID 33961781]; DNAI2 (BioGRID) [PMID 33961781]; EEF1AKMT3 (BioGRID) [PMID 33961781]; EPB41L5 (BioGRID) [PMID 33961781]; F12 (BioGRID) [PMID 33961781]; FAF1 (BioGRID) [PMID 17046979]; GAPDH (BioGRID) [PMID 26344197]; GSK3B (BioGRID) [PMID 30711629]; GSTM3 (BioGRID) [PMID 33961781]; H2AX (IntAct) [PMID 15733840]; HSP90AA1 (BioGRID) [PMID 17435760]; IKBKB (BioGRID) [PMID 15456791]; IKBKG (BioGRID) [PMID 15456791]; LARP1 (BioGRID) [PMID 26344197].
NLRP2 interacts with MBNL1 (BioGRID) [PMID 33961781]; MRE11 (BioGRID) [PMID 18285453, 28345663]; NCR3 (BioGRID) [PMID 33961781]; NLRP5 (IntAct/BioGRID) [PMID 26496610]; NLRP7 (IntAct) [PMID 37148315]; NPAS1 (BioGRID) [PMID 33961781]; PARP1 (BioGRID) [PMID 35013556]; PFDN1 (BioGRID) [PMID 33961781]; PLEKHG7 (BioGRID) [PMID 33961781]; PSG11 (BioGRID) [PMID 33961781]; PYCARD (BioGRID) [PMID 15456791]; PYDC2 (IntAct/HPRD) [PMID 17178784]; RAD50 (BioGRID) [PMID 28345663]; RBBP6 (IntAct/BioGRID) [PMID 26496610]; RFXANK (BioGRID) [PMID 33961781]; SIRT6 (BioGRID) [PMID 33961781]; SMAD4 (BioGRID) [PMID 31932471]; SSUH2 (BioGRID) [PMID 33961781]; SUGT1 (IntAct/DIP/BioGRID) [PMID 17420470, 17435760]; TAF13 (IntAct/BioGRID) [PMID 26496610]; TPP1 (IntAct/BioGRID) [PMID 26496610]; TTF1 (IntAct/BioGRID) [PMID 26496610]; UBXN6 (BioGRID) [PMID 33961781]; WRN (IntAct) [PMID 15733840].
NLRP2 is in a complex with CARD8 (CORUM) [PMID 15030775]; CASP1 (CORUM) [PMID 15030775]; KHDC3L (IntAct) [PMID 14681455, 25542835, 27525657, 29606347, 37148315]; NLRP5 (IntAct) [PMID 14681455, 25542835, 27525657, 29606347, 37148315]; NLRP7 (IntAct) [PMID 14681455, 25542835, 27525657, 29606347, 37148315]; OOEP (IntAct) [PMID 14681455, 25542835, 27525657, 29606347, 37148315]; PADI6 (IntAct) [PMID 14681455, 25542835, 27525657, 29606347, 37148315]; PYCARD (CORUM) [PMID 15030775]; TLE6 (IntAct) [PMID 14681455, 25542835, 27525657, 29606347, 37148315].